GO term: negative regulation of transforming growth factor beta1 production
Species: Mus musculus
Database: Gene Ontology annotations
Description: Any process that stops, prevents, or reduces the frequency, rate, or extent of production of transforming growth factor-beta1.
Identifier: GO:0032911
Synonyms: down regulation of transforming growth factor-beta1 production; down-regulation of transforming growth factor-beta1 production; downregulation of transforming growth factor-beta1 production; negative regulation of TGF-B1 production; negative regulation of TGFB1 production; negative regulation of transforming growth factor-beta1 production
Parent terms: is a regulation of transforming growth factor beta1 production; is a negative regulation of transforming growth factor beta production
Regulates: negatively regulates transforming growth factor beta1 production
Aspect: biological process
Evidence codes: IBA biological aspect of ancestor; IEA electronic annotation; IGI genetic interaction; IMP mutant phenotype; ISO sequence orthology; ISS sequence or structural similarity

Genes annotated directly (6):
- Tyrobp (TYRO protein tyrosine kinase binding protein): involved in, IMP (part of response to axon injury; occurs in microglial cell) PMID:25690660; IBA
- Cd2ap (CD2-associated protein): acts upstream of or within, IGI with Tgfb1 (negatively regulates transforming growth factor beta1 production) PMID:21911934
- Laptm4b (lysosomal-associated protein transmembrane 4B): involved in, ISS; ISO
- Gata6 (GATA binding protein 6): involved in, IEA; ISO
- Tsku (tsukushi, small leucine rich proteoglycan): involved in, IMP PMID:25159578
- Furin (furin, paired basic amino acid cleaving enzyme): involved in, IEA; ISO
